# PE(24:0/15:0)

Organism: Homo sapiens
Source: Harmonizome dataset HMDB Metabolites of Enzymes
Set type: metabolite
Association: protein-metabolite associations by manual literature curation
Measurement: association by literature curation

Genes (42):
- ABHD4 (abhydrolase domain containing 4, N-acyl phospholipase B)
- ATP10A (ATPase phospholipid transporting 10A (putative))
- ATP10B (ATPase phospholipid transporting 10B (putative))
- ATP10D (ATPase phospholipid transporting 10D (putative))
- ATP11A (ATPase phospholipid transporting 11A)
- ATP11B (ATPase phospholipid transporting 11B (putative))
- ATP11C (ATPase phospholipid transporting 11C (ATP11C blood group))
- ATP8A1 (ATPase phospholipid transporting 8A1)
- ATP8A2 (ATPase phospholipid transporting 8A2)
- ATP8B1 (ATPase phospholipid transporting 8B1)
- ATP8B2 (ATPase phospholipid transporting 8B2)
- ATP8B3 (ATPase phospholipid transporting 8B3)
- ATP8B4 (ATPase phospholipid transporting 8B4 (putative))
- ATP9A (ATPase phospholipid transporting 9A)
- CEPT1 (choline/ethanolamine phosphotransferase 1)
- NAPEPLD (N-acyl phosphatidylethanolamine phospholipase D)
- PEBP1 (phosphatidylethanolamine binding protein 1)
- PEBP4 (phosphatidylethanolamine binding protein 4)
- PEMT (phosphatidylethanolamine N-methyltransferase)
- PISD (phosphatidylserine decarboxylase)
- PLA2G10 (phospholipase A2 group X)
- PLA2G12B (phospholipase A2 group XIIB)
- PLA2G1B (phospholipase A2 group IB)
- PLA2G2D (phospholipase A2 group IID)
- PLA2G2E (phospholipase A2 group IIE)
- PLA2G2F (phospholipase A2 group IIF)
- PLA2G3 (phospholipase A2 group III)
- PLA2G4A (phospholipase A2 group IVA)
- PLA2G4B (phospholipase A2 group IVB)
- PLA2G5 (phospholipase A2 group V)
- PLA2G6 (phospholipase A2 group VI)
- PLD1 (phospholipase D1)
- PLD2 (phospholipase D2)
- PLD3 (phospholipase D family member 3)
- PLD4 (phospholipase D family member 4)
- PLSCR1 (phospholipid scramblase 1)
- PLSCR2 (phospholipid scramblase 2)
- PLSCR3 (phospholipid scramblase 3)
- PLSCR4 (phospholipid scramblase 4)
- PLSCR5 (phospholipid scramblase family member 5)
- PLTP (phospholipid transfer protein)
- SELENOI (selenoprotein I)

Link: http://www.hmdb.ca/metabolites/HMDB09714
